Organism: Mus musculus (genes given as human orthologs)
Source: Harmonizome dataset MPO Gene-Phenotype Associations
Set type: phenotype
Association: gene-phenotype associations from phenotyping studies of knockout mice
Measurement: association by various assays depending on phenotype

Genes (10):
LGR4, EMX2, NR0B1, PAX8, HEXB, CA2, ADGRG2, ESR1, SLC9A3, PAX2

Set: abnormal efferent ductules of testis morphology
any structural anomaly in the small seminal ducts that lead from the testis to the head of the epididymis (Mammalian Phenotype Ontology, MP_0004728)
Link: http://www.informatics.jax.org/searches/Phat.cgi?id=MP:0004728
